# sympathetic nervous system development

Organism: Gallus gallus
Source: Gene Ontology annotations
Aspect: biological process
Evidence codes: IEA electronic annotation; ISS sequence or structural similarity

The process whose specific outcome is the progression of the sympathetic nervous system over time, from its formation to the mature structure. The sympathetic nervous system is one of the two divisions of the vertebrate autonomic nervous system (the other being the parasympathetic nervous system). The sympathetic preganglionic neurons have their cell bodies in the thoracic and lumbar regions of the spinal cord and connect to the paravertebral chain of sympathetic ganglia. Innervate heart and blood vessels, sweat glands, viscera and the adrenal medulla. Most sympathetic neurons, but not all, use noradrenaline as a post-ganglionic neurotransmitter.

Genes annotated directly (2):
- NTRK1 (neurotrophic receptor tyrosine kinase 1): involved in, IEA; ISS
- GATA3 (GATA binding protein 3): involved in, ISS

Genes annotated directly: involved in, IEA (4):
A0A8V0XY91, PHOX2B, SOX11, GDNF

Further genes annotated to more specific terms (5):
ASCL1, NRP2, FZD3, CTNNB1, A0A8V0YYW8

Identifier: GO:0048485
Parent terms: is a system development; is a animal gross anatomical part developmental process; part of autonomic nervous system development
Child terms with annotated genes: sympathetic ganglion development (6)
